membrane budding
Homo sapiens, Harmonizome dataset GO Biological Process Annotations 2015

The evagination of a membrane, resulting in formation of a vesicle. (Gene Ontology, GO_0006900)

Link: http://amigo.geneontology.org/amigo/term/GO:0006900
Set type: biological process

Genes (26):
SNX3 MYO18A FNBP1L CHMP2A VAPB MITD1 ANXA2 CHMP5 PDCD6IP LRSAM1 CHMP4A PRKCI CHMP2B S100A10 VAPA VPS4B CHMP6 TSG101 CHMP4B WASL P2RX7 TMED10 VTA1 GOLPH3 CHMP1B
VPS4A
